regulation of G1/S transition of mitotic cell cycle
Candidozyma auris, Gene Ontology annotations

Any signaling pathway that modulates the activity of a cell cycle cyclin-dependent protein kinase to modulate the switch from G1 phase to S phase of the mitotic cell cycle.

Identifier: GO:2000045
Parent terms: is a regulation of mitotic cell cycle phase transition; is a regulation of cell cycle G1/S phase transition
Regulates: regulates G1/S transition of mitotic cell cycle
Child terms with annotated genes: positive regulation of G1/S transition of mitotic cell cycle (4); negative regulation of G1/S transition of mitotic cell cycle (5)
Aspect: biological process
Evidence codes: IEA electronic annotation

Genes annotated directly (1):
- B9J08_004162: acts upstream of or within, IEA

Further genes annotated to more specific terms (7):
- B9J08_001138
- B9J08_002497
- B9J08_003376
- B9J08_000074
- B9J08_005412
- B9J08_003589
- B9J08_001647
